Gene set: REACTOME_CGMP_EFFECTS
Species: Mus musculus
Database: MSigDB 2026.2.Mm, Reactome pathways
Description: cGMP effects
Exact source: R-MMU-418457

Members (10):
Gm45837, Irag1, Itpr1, Pde10a, Pde11a, Pde1a, Pde1b, Pde5a, Pde9a, Prkg1
